BAY-7598
Homo sapiens, Probes & Drugs

Targets (10):
- MMP12 (matrix metallopeptidase 12): binding agent, inhibitor; biochemical pActivity 10.74
- MMP9 (matrix metallopeptidase 9): biochemical pActivity 6.34
- MMP14 (matrix metallopeptidase 14): biochemical pActivity 6.6
- MMP8 (matrix metallopeptidase 8): biochemical pActivity 7.82
- MMP7 (matrix metallopeptidase 7): biochemical pActivity 6.22
- MMP3 (matrix metallopeptidase 3): biochemical pActivity 6.44
- MMP2 (matrix metallopeptidase 2): biochemical pActivity 7.36
- MMP10 (matrix metallopeptidase 10): biochemical pActivity 7.89
- MMP16 (matrix metallopeptidase 16): biochemical pActivity 6.03
- MMP13 (matrix metallopeptidase 13): biochemical pActivity 7.17
